ETV4 (Homo sapiens): relations recorded in MSigDB transcription factor motif sets

ETV4 controls expression of AAMDC; ABLIM1; ACSL5; ADAMTS4; AKT3; ANK3; ANKRD1; APH1A; ARAP1; ARF3; ARFGAP2; ARHGAP20; ARHGDIB; ATP13A2; BATF2; BCL2L14; BDNF; BIN2; BLNK; BTBD16; BUD13; C11orf24; C12orf57; C1orf122; C2CD2L.
ETV4 controls expression of CACNA1E; CADM1; CALHM2; CAMK1D; CAP1; CAPZA1; CARD16; CBL; CCDC88B; CCN1; CD247; CD3E; CD5; CD53; CD69; CD84; CDC14A; CDC42SE1; CDKN2C; CELF1; CFAP68; CMAS; COP1; CPNE8; CREBL2.
ETV4 controls expression of CRTC2; CTBP2; CTSS; CTSW; CTTNBP2NL; DCLRE1C; DDX23; DENND2D; DGKZ; DMBT1; DPP3; DUSP5; EHF; ELAVL4; ELK4; ELOA; ELOVL1; EPC1; EPHA2; ESRRA; ETV3; EXTL2; FAM53B; FCGR3A; FCGR3B.
ETV4 controls expression of FCRL1; FCRL5; FEN1; FERMT3; FFAR4; FGF23; FLI1; FUCA1; FUT11; GAB2; GAL3ST3; GATA3; GDPD5; GFI1; GNL2; GOLPH3L; GPA33; GPD1; GPN2; GPR137B; GRIN2B; GRK2; GTF2H1; HHEX; HIPK1.
ETV4 controls expression of HPS5; IL18; IL18BP; IL2RA; INPPL1; IPO7; IRAG2; IRAK4; ITPKB; ITPR2; IVL; JAML; KAZALD1; KCNAB2; KCNQ1; KDF1; KIAA0040; KTN1; LAG3; LALBA; LAMC1; LCK; LCOR; LIN28A; LPXN.
ETV4 controls expression of LRFN4; LTBR; LZTS2; MACO1; MAP4K2; MAPKAPK2; MARK1; MARK2; MARVELD1; MFN2; MICAL2; MINDY1; MLLT11; MMP1; MMP7; MMRN2; MR1; MSANTD2; NCAM1; NCF2; NDUFS2; NIBAN1; NIPAL3; NKAIN1; NLRP3.
ETV4 controls expression of NRGN; NRP1; NT5C2; NUMA1; OMA1; PACC1; PAFAH2; PATL1; PAX6; PBXIP1; PDGFD; PDZD7; PDZRN4; PGM2L1; PI4KB; PICALM; PLCB3; PLEKHS1; POLD4; POLR2L; POU2AF1; PRDX6; PRF1; PRKACB; PRMT3.
ETV4 controls expression of PRMT8; PRPF38B; PRUNE1; PSD; PTPN6; PTPRC; PUM1; RAB1B; RAB30; RAB34; RAB39A; RAB3GAP2; RELT; RHOG; RIN1; RNASEL; RPS3; RPS6KA4; RSF1; RTN3; RUNX3; RXFP4; SBF2; SEC24C; SELL.
ETV4 controls expression of SELP; SF1; SIK3; SIPA1; SLAMF9; SLC26A9; SLC2A3; SLC30A7; SLC35C1; SLC41A1; SLC43A1; SNCG; SORL1; SPATA6; SPI1; SPRR4; SRRM1; SSBP3; ST3GAL4; ST7L; STX5; SYNC; SYTL1; TAF5; TBC1D10C.
ETV4 controls expression of TCIRG1; TIAL1; TMEM258; TNFAIP8L2; TNNI2; TRIM33; TRIM8; TUT1; TXNDC12; TXNIP; TYSND1; UNC93B1; VCAM1; VDAC2; VPS11; VWA1; WASF2; WDFY4; XCL1; XCL2; XPNPEP1; YRDC; ZCCHC24; ZDHHC5; ZNF202.
ETV4 controls expression of ZNF365; ZNF384; ZNF687; ZRANB1.
ETV4 has its expression controlled by ARNT; ATF2; ATP12A; CUX1; E2F1; EBF2; EGR1; EGR2; EGR3; FOXC1; FOXO4; GTF3A; HLF; JUN; LEF1; MAX; MAZ; MYB; MYC; NF1; NFIL3; NR1H3; NR1H4; ONECUT1; POU3F2.
ETV4 has its expression controlled by SMAD4; SP1; TCF3; TFAP2A; TFAP2C; TFDP1; ZEB1.